microRNA: mmu-miR-1964-5p
Species: Mus musculus
Database: DIANA-TarBase v9

Targets supported by HITS-CLIP (149):
- Npm1 (nucleophosmin 1)
- Mia3 (MIA SH3 domain ER export factor 3)
- Pcnx1 (pecanex 1)
- Gtf3c1 (general transcription factor III C 1)
- Ints15 (integrator complex subunit 15)
- Tlk2 (tousled-like kinase 2 (Arabidopsis))
- Auh (AU RNA binding protein/enoyl-coenzyme A hydratase)
- Vps37b (vacuolar protein sorting 37B)
- Ppp2ca (protein phosphatase 2 (formerly 2A), catalytic subunit, alpha isoform)
- Smim8 (small integral membrane protein 8)
- Dnajc16 (DnaJ heat shock protein family (Hsp40) member C16)
- Zfp251 (zinc finger protein 251)
- Asxl2 (ASXL transcriptional regulator 2)
- Taok1 (TAO kinase 1)
- Elmo1 (engulfment and cell motility 1)
- Zc3h13 (zinc finger CCCH type containing 13)
- Lrp8 (low density lipoprotein receptor-related protein 8, apolipoprotein e receptor)
- Vim (vimentin)
- Atrn (attractin)
- Ttc39b (tetratricopeptide repeat domain 39B)
- Fat1 (FAT atypical cadherin 1)
- Piezo1 (piezo-type mechanosensitive ion channel component 1)
- Dennd4b (DENN domain containing 4B)
- Prkar1a (protein kinase, cAMP dependent regulatory, type I, alpha)
- Sgk3 (serum/glucocorticoid regulated kinase 3)
- Arid2 (AT-rich interaction domain 2)
- Mast2 (microtubule associated serine/threonine kinase 2)
- Irf2bpl (interferon regulatory factor 2 binding protein-like)
- Sumf1 (sulfatase modifying factor 1)
- Rrm2 (ribonucleotide reductase M2)
- Rbl1 (RB transcriptional corepressor like 1)
- Smad4 (SMAD family member 4)
- Cdc42se1 (CDC42 small effector 1)
- Dpp8 (dipeptidylpeptidase 8)
- Susd6 (sushi domain containing 6)
- Zfp408 (zinc finger protein 408)
- Atxn7l3b (ataxin 7-like 3B)
- Ccdc137 (coiled-coil domain containing 137)
- Kdm2a (lysine (K)-specific demethylase 2A)
- Syvn1 (synovial apoptosis inhibitor 1, synoviolin)
- Socs1 (suppressor of cytokine signaling 1)
- Vps54 (VPS54 GARP complex subunit)
- Eif3k (eukaryotic translation initiation factor 3, subunit K)
- Sptbn1 (spectrin beta, non-erythrocytic 1)
- Stat2 (signal transducer and activator of transcription 2)
- Rack1 (receptor for activated C kinase 1)
- Rab8b (RAB8B, member RAS oncogene family)
- Smg1 (SMG1 nonsense mediated mRNA decay associated PI3K related kinase)
- Rad21 (RAD21 cohesin complex component)
- Ggnbp2 (gametogenetin binding protein 2)
- Nvl (nuclear VCP-like)
- Cdk6 (cyclin dependent kinase 6)
- Lrp10 (low-density lipoprotein receptor-related protein 10)
- Ncoa6 (nuclear receptor coactivator 6)
- Edem1 (ER degradation enhancer, mannosidase alpha-like 1)
- Fbxl18 (F-box and leucine-rich repeat protein 18)
- Arih1 (ariadne RBR E3 ubiquitin protein ligase 1)
- Slc5a3 (solute carrier family 5 (inositol transporters), member 3)
- Gna11 (guanine nucleotide binding protein, alpha 11)
- Tut7 (terminal uridylyl transferase 7)
- Ndufv2 (NADH:ubiquinone oxidoreductase core subunit V2)
- Abl2 (ABL proto-oncogene 2, non-receptor tyrosine kinase)
- B4galt1 (UDP-Gal:betaGlcNAc beta 1,4- galactosyltransferase, polypeptide 1)
- Prpf4b (pre-mRNA processing factor 4B)
- Nucleolin (nucleolin multifunctional protein)
- Brd4 (bromodomain containing 4)
- Gimap4 (GTPase, IMAP family member 4)
- Ndufa13 (NADH:ubiquinone oxidoreductase subunit A13)
- Cradd (CASP2 and RIPK1 domain containing adaptor with death domain)
- Srp72 (signal recognition particle 72)
- Ago3 (argonaute RISC catalytic subunit 3)
- Ccnf (cyclin F)
- Polr3b (polymerase (RNA) III (DNA directed) polypeptide B)
- Tnrc6a (trinucleotide repeat containing 6a)
- Clic4 (chloride intracellular channel 4)
- Fth1 (ferritin heavy polypeptide 1)
- Dock8 (dedicator of cytokinesis 8)
- Creb1 (cAMP responsive element binding protein 1)
- Dusp8 (dual specificity phosphatase 8)
- Elf4 (E74 like ETS transcription factor 4)
- Tepsin (TEPSIN, adaptor related protein complex 4 accessory protein)
- Lif (leukemia inhibitory factor)
- Kcnk5 (potassium channel, subfamily K, member 5)
- Cox8a (cytochrome c oxidase subunit 8A)
- Rasgrp1 (RAS guanyl releasing protein 1)
- Nfatc2 (nuclear factor of activated T cells, cytoplasmic, calcineurin dependent 2)
- Anxa2 (annexin A2)
- Commd1b
- Yod1 (YOD1 deubiquitinase)
- Ier3 (immediate early response 3)
- Itgb3 (integrin beta 3)
- Nacc1 (nucleus accumbens associated 1, BEN and BTB (POZ) domain containing)
- Zfp710 (zinc finger protein 710)
- Irgm2 (immunity-related GTPase family M member 2)
- Topors (topoisomerase I binding, arginine/serine-rich)
- Pnrc2 (proline-rich nuclear receptor coactivator 2)
- Srsf2 (serine and arginine-rich splicing factor 2)
- Nfe2l2 (nuclear factor, erythroid derived 2, like 2)
- Ccdc88b (coiled-coil domain containing 88B)
- Prkci (protein kinase C, iota)
- H1f0 (H1.0 linker histone)
- Smc4 (structural maintenance of chromosomes 4)
- Lgmn (legumain)
- Pced1b (PC-esterase domain containing 1B)
- Sf3b4 (splicing factor 3b, subunit 4)
- Elk4 (ETS transcription factor ELK4)
- Prpf8 (pre-mRNA processing factor 8)
- Plxna1 (plexin A1)
- Hr (Hr, lysine demethylase and nuclear receptor corepressor)
- Hipk3 (homeodomain interacting protein kinase 3)
- Gne (glucosamine (UDP-N-acetyl)-2-epimerase/N-acetylmannosamine kinase)
- Abl1 (Abl proto-oncogene 1, non-receptor tyrosine kinase)
- Cct5 (chaperonin containing TCP1 subunit 5)
- Rrn3 (RRN3 RNA polymerase I transcription factor homolog (yeast))
- Cdc42 (cell division cycle 42)
- Zbtb37 (zinc finger and BTB domain containing 37)
- Zfp516 (zinc finger protein 516)
- Setd1b (SET domain containing 1B)
- Phax (phosphorylated adaptor for RNA export)
- Pdcd6ip (programmed cell death 6 interacting protein)
- Arhgef3 (Rho guanine nucleotide exchange factor 3)
- Eif4g2 (eukaryotic translation initiation factor 4, gamma 2)
- Epas1 (endothelial PAS domain protein 1)
- Zbtb25 (zinc finger and BTB domain containing 25)
- Ints6 (integrator complex subunit 6)
- Sack1h (scaffolding CK1 anchoring protein H)
- AI467606 (expressed sequence AI467606)
- Tmem165 (transmembrane protein 165)
- Arhgap35 (Rho GTPase activating protein 35)
- Ncapd2 (non-SMC condensin I complex, subunit D2)
- Arl6ip5 (ADP-ribosylation factor-like 6 interacting protein 5)
- Anapc1 (anaphase promoting complex subunit 1)
- Ddx39a (DEAD box helicase 39a)
- Micos10 (mitochondrial contact site and cristae organizing system subunit 10)
- Hells (helicase, lymphoid specific)
- Nipal4 (NIPA-like domain containing 4)
- Etf1 (eukaryotic translation termination factor 1)
- Cdcp1 (CUB domain containing protein 1)
- Ccny (cyclin Y)
- Myo19 (myosin XIX)
- Cry2 (cryptochrome circadian regulator 2)
- Pom121 (nuclear pore membrane protein 121)
- Cish (cytokine inducible SH2-containing protein)
- Rnf113a2 (ring finger protein 113A2)
- Fosl2 (fos-like antigen 2)
- Ice1 (interactor of little elongation complex ELL subunit 1)
- Fasn (fatty acid synthase)
- Plekha8 (pleckstrin homology domain containing A8)
- Nfkbid (nuclear factor of kappa light polypeptide gene enhancer in B cells inhibitor, delta)
